Cell type: Lti, Colon
Species: Homo sapiens
Database: singleCellBase
Papers: Mucosal Profiling of Pediatric-Onset Colitis and IBD Reveals Common Pathogenics and Therapeutic Pathways
Tissue: Colon

Markers, PMID 31730855 (35):
- AHR (aryl hydrocarbon receptor)
- ABRACL (ABRA C-terminal like)
- AP1S1 (adaptor related protein complex 1 subunit sigma 1)
- ADGRE5 (adhesion G protein-coupled receptor E5)
- AREG (amphiregulin)
- ANXA7 (annexin A7)
- ARHGAP10 (Rho GTPase activating protein 10)
- ANXA1 (annexin A1)
- ABCC1 (ATP binding cassette subfamily C member 1 (ABCC1 blood group))
- ARHGAP9 (Rho GTPase activating protein 9)
- AAK1 (AP2 associated kinase 1)
- ALDOC (aldolase, fructose-bisphosphate C)
- AFF3 (ALF transcription elongation factor 3)
- AF213884.2
- ABCB1 (ATP binding cassette subfamily B member 1)
- ARID4B (AT-rich interaction domain 4B)
- ADAM10 (ADAM metallopeptidase domain 10)
- ARHGEF3 (Rho guanine nucleotide exchange factor 3)
- ARF3 (ARF GTPase 3)
- JUN (Jun proto-oncogene, AP-1 transcription factor subunit)
- ARL
- AHI1 (Abelson helper integration site 1)
- AKIRIN1 (akirin 1)
- ABHD15 (abhydrolase domain containing 15)
- ANP32A (acidic nuclear phosphoprotein 32 family member A)
- ARF6 (ARF GTPase 6)
- AGPAT5 (1-acylglycerol-3-phosphate O-acyltransferase 5)
- APP (amyloid beta precursor protein)
- ANKRD10 (ankyrin repeat domain 10)
- ARHGAP31 (Rho GTPase activating protein 31)
- ARL2BP (ARF like GTPase 2 binding protein)
- APMAP (adipocyte plasma membrane associated protein)
- ARF4 (ARF GTPase 4)
- ANP32E (acidic nuclear phosphoprotein 32 family member E)
- AQP3 (aquaporin 3 (Gill blood group))

Markers, PMID 31730855 (35):
AAK1, ABCB1, ABCC1, ABHD15, ABRACL, ADAM10, ADGRE5, AF213884.2, AFF3, AGPAT5, AHI1, AHR, AKIRIN1, ALDOC, ANKRD10, ANP32A, ANP32E, ANXA1, ANXA7, AP1S1, APMAP, APP, AQP3, AREG, ARF3,
ARF4, ARF6, ARHGAP10, ARHGAP31, ARHGAP9, ARHGEF3, ARID4B, ARL, ARL2BP, JUN
